GO term: neuropeptide hormone activity
Species: Macaca mulatta
Database: Gene Ontology annotations
Description: The action characteristic of a neuropeptide hormone, any peptide hormone that acts in the central nervous system. A neuropeptide is any of several types of molecules found in brain tissue, composed of short chains of amino acids; they include endorphins, enkephalins, vasopressin, and others. They are often localized in axon terminals at synapses and are classified as putative neurotransmitters, although some are also hormones.
Identifier: GO:0005184
Synonyms: neurohormone
Parent terms: is a hormone activity; is a neuropeptide activity
Child terms with annotated genes: neurohypophyseal hormone activity (2)
Aspect: molecular function
Evidence codes: IBA biological aspect of ancestor; IEA electronic annotation; ISS sequence or structural similarity

Genes annotated directly (3):
- VIP (vasoactive intestinal peptide): enables, IBA; IEA; ISS
- CCK (cholecystokinin): enables, IEA; IBA
- SPX (spexin hormone): enables, IEA; IBA

Genes annotated directly: enables, IBA (9):
PPY NPY NMB OXT ASIP HCRT GAL PYY PRLH

Genes annotated directly: enables, IBA; IEA (7):
- A0A5F7ZV16
- AGRP (agouti related neuropeptide)
- AVP (arginine vasopressin)
- GHRH (growth hormone releasing hormone)
- GRP (gastrin releasing peptide)
- QRFP (pyroglutamylated RFamide peptide)
- VGF (VGF nerve growth factor inducible)

Genes annotated directly: enables, IEA (7):
NTS, A0A5F7ZY49, ADCYAP1, UCN2, CARTPT, NPFF, NPPA
